microRNA set: smoothened signaling pathway involved in dorsal/ventral neural tube patterning (GO:0060831)
Species: Mus musculus
Database: miEAA, GO Annotations indirect mature

microRNAs (15):
mmu-miR-687, mmu-miR-5135, mmu-miR-139-5p, mmu-miR-181a-5p, mmu-miR-26a-5p, mmu-miR-377-3p, mmu-miR-1912-3p, mmu-miR-1264-3p, mmu-miR-9-5p, mmu-miR-124-3p, mmu-miR-3963, mmu-miR-181c-5p, mmu-miR-340-5p, mmu-miR-181b-5p, mmu-miR-181d-5p
